Gene group: Class a gpcrs (GPCR-A)
Species: Drosophila melanogaster
Database: FlyBase gene groups
Identifier: FBgg0000041
Parent terms: subgroup of G protein coupled receptors (GPCR)
Child terms with annotated genes: Class a gpcr neuropeptide and protein hormone receptors (NPR) (44); Unclassified class a gpcrs (GPCR-A-U) (2); Purine gpcrs (P2YR) (1); Amine receptors (AMR) (21); Rhodopsins (RH) (7)

Class a gpcr neuropeptide and protein hormone receptors (NPR) (44):
AkhR, AstA-R1, AstA-R2, AstC-R1, AstC-R2, CapaR, CCAP-R, CCHa1-R, CCHa2-R, CCKLR-17D1, CCKLR-17D3, CG12290, CG13229, CG13575, CG13995, CG30340, CG32547, CG33639, CG4313, CNMaR, CrzR, ETHR, FMRFaR, Lgr1, Lgr3,
Lgr4, Lkr, moody, MsR1, MsR2, NPFR, PK1-R, PK2-R1, PK2-R2, Proc-R, rk, RYa-R, SIFaR, sNPF-R, SPR, TkR86C, TkR99D, Tre1, TrissinR

Unclassified class a gpcrs (GPCR-A-U) (2):
- CG15614 (uncharacterized protein)
- CG7497 (uncharacterized protein)

Purine gpcrs (P2YR) (1):
AdoR

Amine receptors (AMR) (21):
- mAChR-B (muscarinic Acetylcholine Receptor, B-type)
- 5-HT1B (5-hydroxytryptamine (serotonin) receptor 1B)
- Octbeta2R (Octopamine beta2 receptor)
- Octalpha2R (alpha2-adrenergic-like octopamine receptor)
- TyrRII (Tyramine receptor II)
- 5-HT1A (5-hydroxytryptamine (serotonin) receptor 1A)
- Dop2R (Dopamine 2-like receptor)
- TyrR (Tyramine receptor)
- mAChR-A (muscarinic Acetylcholine Receptor, A-type)
- CG13579 (uncharacterized protein)
- Dop1R1 (Dopamine 1-like receptor 1)
- 5-HT2A (5-hydroxytryptamine (serotonin) receptor 2A)
- 5-HT7 (5-hydroxytryptamine (serotonin) receptor 7)
- Oamb (Octopamine receptor in mushroom bodies)
- Oct-TyrR (Octopamine-Tyramine receptor)
- 5-HT2B (5-hydroxytryptamine (serotonin) receptor 2B)
- Octbeta3R (Octopamine beta3 receptor)
- DopEcR (Dopamine/Ecdysteroid receptor)
- Octbeta1R (Octopamine beta1 receptor)
- mAChR-C (muscarinic Acetylcholine Receptor, C-type)
- Dop1R2 (Dopamine 1-like receptor 2)

Rhodopsins (RH) (7):
- Rh4 (Rhodopsin 4)
- Rh5 (Rhodopsin 5)
- Rh3 (Rhodopsin 3)
- ninaE (neither inactivation nor afterpotential E)
- Rh6 (Rhodopsin 6)
- Rh2 (Rhodopsin 2)
- Rh7 (Rhodopsin 7)
